microRNA set: regulation of mitotic nuclear division (GO:0007088)
Species: Mus musculus
Database: miEAA, GO Annotations indirect mature

microRNAs (22):
- mmu-miR-706
- mmu-miR-709
- mmu-miR-1946a
- mmu-miR-301b-3p
- mmu-miR-190a-5p
- mmu-miR-804
- mmu-miR-124-3p
- mmu-miR-1264-3p
- mmu-miR-298-5p
- mmu-miR-181b-5p
- mmu-miR-133a-3p
- mmu-miR-546
- mmu-miR-876-5p
- mmu-miR-5135
- mmu-miR-340-5p
- mmu-miR-330-5p
- mmu-miR-665-3p
- mmu-miR-1a-3p
- mmu-miR-541-5p
- mmu-miR-1195
- mmu-miR-3089-5p
- mmu-miR-15a-5p
